positive regulation of smooth muscle cell chemotaxis
Rattus norvegicus, Gene Ontology annotations

Any process that activates or increases the frequency, rate, or extent of smooth muscle cell chemotaxis.

Identifier: GO:0071673
Synonyms: up regulation of smooth muscle cell chemotaxis; up-regulation of smooth muscle cell chemotaxis; upregulation of smooth muscle cell chemotaxis
Parent terms: is a positive regulation of smooth muscle cell migration; is a positive regulation of chemotaxis; is a regulation of smooth muscle cell chemotaxis
Regulates: positively regulates smooth muscle cell chemotaxis
Aspect: biological process
Evidence codes: IEA electronic annotation; IMP mutant phenotype; ISO sequence orthology; ISS sequence or structural similarity

Genes annotated directly (6):
- Lpar1 (lysophosphatidic acid receptor 1): involved in, IMP PMID:19742132
- Mdk (midkine): involved in, ISS; IEA; ISO
- Aif1 (allograft inflammatory factor 1): involved in, ISS; ISO
- Nrp1 (neuropilin 1): involved in, IMP PMID:26410366
- Gja1 (gap junction protein, alpha 1): involved in, ISO
- Pdgfd (platelet derived growth factor D): involved in, IMP PMID:15752751
